# sepal vascular tissue pattern formation

Organism: Arabidopsis thaliana
Source: Gene Ontology annotations
Aspect: biological process
Evidence codes: IMP mutant phenotype

Vascular tissue pattern formation as it occurs in the sepal of vascular plants.

Genes annotated directly (1):
- NUC-L1 (nucleolin like 1): acts upstream of or within, IMP PMID:17369435

Identifier: GO:0080057
Parent terms: is a xylem and phloem pattern formation
